Gene set: transport (part 2 of 2)
Species: Homo sapiens
Database: Harmonizome dataset GO Biological Process Annotations 2015
Description: The directed movement of substances (such as macromolecules, small molecules, ions) into, out of or within a cell, or between cells, or within a multicellular organism by means of some agent such as a transporter or pore. (Gene Ontology, GO_0006810)
Link: http://amigo.geneontology.org/amigo/term/GO:0006810
Set type: biological process

Genes, continued:
SLC25A12, NMUR2, SEC14L6, TRAPPC8, SLC2A8, RPL11, ASIC3, TINAG, P2RX2, ARF3, TMEM38A, SCN5A, OSBPL2, KCNC3, GABRG3, CAP1, CDH23, CHRNA2, SRP54, ATP7B, AFP, TNPO1, RIMS1, KCNQ5, TOB1,
SAMM50, VPS36, VIPAS39, FFAR1, PRKG2, PIK3C3, GHRH, CLCN6, HOOK3, KLC2, TBC1D4, SMG1, SELENOK, STXBP6, CHRFAM7A, KLHL3, CD163, CXCL16, CP, SLC34A1, HERC1, SPNS3, POPDC1, SLC25A17, SLC51B,
RARG, IGF1, CNGA4, NMD3, APOC1, GABRG2, FYB1, VTN, SLC17A1, UNC13C, ANXA2, PKD1L1, CDC42SE1, ITPR1, RPS8, RAMP2, ATP5F1D, XPO6, SRI, MOGAT2, VPS26A, CACNA1H, RPL35A, LCN15, PCTP,
ARHGAP27, TRAM1L1, UBA52, GPM6B, AP5M1, PACSIN1, ESYT3, SBSPON, P2RY4, SSC4D, SLC24A4, VPS26B, SLC22A11, APOC2, KCNG4, ATP9B, DDX39B, SLC41A2, SLC17A9, SLC39A2, ZFAND6, ATG16L1, ATP2C2, EMP2, SEC23IP,
ATP1B4, ANO9, ATG7, RBP1, SLC25A35, HVCN1, CRHR1, MICU2, PIK3R2, ERBB4, SLC12A3, MREG, ARFIP1, CCT8, AGR2, ABCB6, SLC30A7, SLC16A6, XPO1, LDLRAP1, SCN10A, SLC4A10, MIB1, BCL2L1, TBC1D17,
PDIA3, RAB1A, SLC7A6OS, SNAPIN, NOC2L, AAGAB, SCNN1A, AGTR2, TMPRSS5, SCRN2, ITSN2, U2AF2, CLVS2, NUP98, RAB30, DENND1A, PSD3, CPTP, SLC17A5, SLC38A7, TH, WASL, S100A6, ABCA1, MRS2,
PEX5L, WASHC4, COPS5, CPSF2, KCNG1, AP2A1, AQP4, OSBP, ASGR2, AGAP2, SLC9A4, SLC25A1, GHRHR, NAPA, RHAG, SYNGR2, RIMS3, LRRC38, SLC6A1, CECR2, RAB40AL, SRSF7, SCN4B, PRKACG, SLCO1C1,
GAS6, NUP42, RILPL2, ZNF384, ANK3, KCNG3, CYGB, MAFA, CLNS1A, SLC25A41, SNX15, PDE2A, JAK2, IFT122, IFT25, KCND2, SIDT2, AFM, IFT54, GRIK3, SCNN1B, AHCTF1, SLC5A10, DOC2A, P2RX5,
CATSPER1, GUCA2B, AP3D1, VDAC2, LYST, LEP, MT-CO1, IGF2, SLCO6A1, APOLD1, ARRB1, AXIN1, PTPRN, DPY30, ATP6V1C1, LIPC, DCLK1, COL1A2, SPARC, TST, EDN3, AMN, DENND1B, RER1, FN1,
TRAK1, TOMM34, TMSB4X, CHM, SLC22A13, KCNK3, ABCD1, BLOC1S1, TUBA4A, BBS5, SLC38A3, NUP62, EEA1, PRKAR1A, ENDOU, RPS13, COPE, SRPRB, PLEKHF2, TRPC4AP, ATP6V1A, PITPNC1, SCN7A, UBAP1, C2CD5,
APOL5, GABRB3, AIP, RTRAF, SLC28A1, TXNDC5, TUBA1C, NUS1, NUP58, ATP6V0A4, SLC25A48, NUP188, DDX19B, CCKBR, RPL6, SV2B, FGA, APOL6, YWHAZ, PEX26, KCNB1, SNX31, STX6, TOM1, CYP7B1,
RANBP17, SLC30A4, TSC2, YWHAQ, UBC, RPL22, RHBDF1, ARHGAP21, CCL8, GABRG1, ORAI3, CAMK2G, KCNK16, SYT8, CALR, LY6E, APOL3, ATG3, M6PR, AHSG, DRD1, CALY, WNT7A, CD93, DPYSL2,
AP1G2, PACSIN3, RPL3L, ADORA2A, SLC61A1, ABL2, HERC2, NUP160, MICU1, STX1A, VEGFC, ARL6, ARSB, BTK, MYO1C, STARD6, RPL13, LCP2, MTCH1, DBI, KCNA5, SLC37A4, STX18, HIP1, AKT1,
KCNJ11, KCNJ16, ABCB1, RPL15, SCAMP3, SLC6A14, ARC, APLN, NUP107, PEX6, ATP6V1C2, CLDN15, VPS16, SUSD2, SLC39A12, MYH10, COX10, AKAP5, SCARF2, TXLNA, SNUPN, AR, DRD4, KCNJ2, SLC9A1,
RAMP3, RGS14, MPDU1, ERBIN, OSBPL9, EHD1, RAB11FIP4, STXBP4, ACO1, KCNK13, RBM22, RABL2B, PRELID1, PNPT1, GOT2, RILPL1, TCAF1, SLC5A5, CHRNA5, CACNG2, CDC50B, CAV2, PPARD, TNP2, RPL18A,
SLC10A6, CLN8, RAB40A, S100A12, AKR1C4, GOLIM4, EPS15, SYT4, TTYH3, ATP10D, SLC22A4, SLC9D1, SLC6A13, TRPM3, LCN12, SLU7, EXOC2, SAR1B, VTCN1, SLC22A3, SLC9C2, LAT, XK, PI4K2A, ATP13A5,
ADCY6, CACNA1E, NAPG, TIMM10B, LCN1, SLC6A3, CSE1L, CACNG8, SLC15A4, SYT1, SLC38A9, SLC9A7, CUL5, IPCEF1, CCDC91, SLC44A5, ATP7A, THOC6, IL6, PDIA4, GJC1, SLC22A2, LRP8, PPY, INPP5K,
RIC1, HHIPL1, CBLN4, ATP6V1D, NECTIN1, RNF19B, LRPAP1, ATP2A2, UQCR10, RAB26, KCNQ3, SLC38A8, GLE1, SLC24A5, VPS37A, PHAX, ESYT1, P2RY12, FGF2, CXCR1, SLC6A16, KPNA2, ANO7, HSP90B1, SLC9A8,
CREB3L2, EPN1, SPTBN2, TRPC4, SLC39A6, MPC1L, COA6, TGFBR2, SLC18A1, LRP4, AP4M1, MVB12B, APOL1, CHTOP, TUSC2, TMEM63B, PPARA, REST, UQCRQ, TOMM6, SLC2A7, CHRNA9, SRSF4, PHETA1, TRIM72,
SEC24A, DOCK2, ATP6V0E1, ARHGEF2, APOBR, TF, SLC25A11, MAL, NXF1, SLC43A1, RAB5C, SLC49A4, KISS1R, COX5A, TRIAP1, SLC25A23, PLAT, SLC5A2, CALHM4, ALKBH5, CDKN1B, IQSEC3, GLRA4, THOC2, SLCO2B1,
EHD3, GOLGA4, TPTE2, CXADR, VPS52, NEDD4, GCGR, WFS1, COX6A2, HP, RPL10, MAOA, VRK3, SURF4, RAB13, GLTP, FBXO22, PRKAG2, TC2N, PGAP2, TNF, RAB6C, CYBRD1, MYO1D, SLCO5A1,
PLIN2, KPNA6, SLC35B2, SLC4A5, C2CD4A, KIFAP3, YIPF5, SPAST, USP6NL, HHEX, TJP2, TMEM106B, NPC2, TRPV4, SEC22A, TUBA1A, IGF2R, NPC1L1, LRPPRC, SLC16A9, NDUFA13, ATP6V0A2, ADCY3, PDGFA, BID,
GRM7, CD3G, HBQ1, TRPM4, GJB1, GJB3, CCL21, APOA2, ALMS1, BRAF, GABRA2, APOH, MTMR6, SGK1, LASP1, LMTK2, FOLR1, ATP6V1E2, ERGIC1, COMMD9, RFT1, COL4A2, SLC30A2, SLC38A6, GOLPH3,
GCC2, ATP2B3, NIPAL3, RPLP1, ELMOD2, SYT14, BAIAP3, CACNG7, RPL14, LYVE1, UQCRH, ADCY5, CPNE3, SMG7, SLC7A8, RIN3, COG6, ATP8B1, WASHC2C, FCHO2, AP2B1, PMP2, FBXO7, TOMM5, ATP1B2,
SLC45A4, CACNB1, BLZF1, VPS45, GABRE, CLCC1, SLC17A3, UNC50, SLCO1B7, IFT140, RAN, COG8, PITPNA, FOXB1, SLC27A2, ANP32A, UCHL1, TSPO2, CHI3L1, SLC7A14, MYB, GATA3, NIPAL4, SRP72, SLC71A1,
MFSD6, GRIA1, NHERF4, SLC41A1, GAD1, ATP5MC2, SLC6A4, TRPM5, MERTK, ACSL1, GABRA1, G6PC1, SLC35B1, BBS7, TRIP11, G6PC2, NUP133, TBX3, SLC37A2, MAPK8IP3, FABP9, STX2, ARFGAP2, SCT, CACFD1,
GRIA4, ABCC2, SLC44A3, ANKFY1, ATCAY, ABCA2, KCNJ15, ITGB1BP1, PSAP, KDELR2, CLCN2, TESC, TRAPPC2, RPS28, PCSK5, MFSD8, POU1F1, PRG4, SEC24C, SSC5D, VRK1, GGA3, MAPKAPK2, LMNA, SEC14L3,
PGAP1, SYTL5, SLC2A5, RITA1, SLC66A1, ZC3H11A, VPS25, UPRT, AHCYL1, ABCA5, SLC4A8, SLC11A2, SNX14, WDR19, RGPD3, CD36, ACHE, SLC26A10P, SLC10A7, NUTF2, CACNA1C, NDEL1, STIM2, CALCRL, AQP3,
ACAP1, UVRAG, FYN, CD274, SLC25A5, IFT52, PRELID3B, GP2, LTF, OBP2A, ARFGAP1, APRT, AKAP9, SNX13, RPLP2, VPS29, RPS10, KIF1C, SLC47A2, ATG4D, RPL36A, ARCN1, GJA8, KDELR1, BBS12,
PPT1, SLCO1B1, DMBT1, TSNAX, ZDHHC13, TRPM1, NDE1, ATP6V1G3, TBC1D5, DAG1, GUK1, PFN1, GRM4, PLA2R1, OPRD1, PLIN3, RHBG, SAA1, FCER1A, SCARA3, KCNF1, STAB1, PKD1L3, SLC52A2, TMED4,
VEGFA, RTN3, SYT9, SLC9A3, CASK, KCNK7, GPIHBP1, PKDCC, PRKN, CSN2, FKBP1A, ARFGEF2, RPL38, TLN1, VAMP3, RAB31, SRSF2, SLC4A1, ATP5PD, SLC16A2, OSBPL8, BCAP31, MFSD2B, NUP50, TRIP4,
CDC40, CACHD1, ATP13A3, SGIP1, TMC4, NLGN1, MAPKAPK3, SLC35B4, GABRD, CREBRF, DNLZ, TMEM38B, SERPINA6, PIEZO1, KCNH6, PITPNM1, CHMP1A, CNGB3, MALT1, RASGRP1, CXCL8, GAK, PPARG, OSBPL5, ATP6V0D2,
NUP62CL, VAMP7, CLCN3, SLC6A17, PKD2L2, STAT5A, CYBB, NUP153, SNX10, KCNJ4, YIF1A, FABP6, FLVCR2, CHMP2A, CXCL10, TCP1, AP1AR, STON2, PECAM1, HCN2, IFT20, UPF2, XDH, MLC1, IL1RN,
STYX, LRRC55, RAB5B, KCNK9, LRRC8A, RAB11FIP5, ABCF2, SNX16, SRRM1, USE1, RIN2, SLC16A11, RBP4, MTX3, LTBP4, ADRA1A, VPS37B, RPS24, INHBA, FTH1, SLC17A6, ATP5PF, EGF, IFT22, SLC1A3,
NTRK2, COLEC12, SCN9A, SLC7A11, ATP13A2, ATG4B, SCYL2, TPCN1, MACF1, CLCA4, ANKRD54, DYNLL2, ANXA6, CCND1, SEC23A, CLEC4M, CYP7A1, IFT70B, BDKRB2, SLCO3A1, ABCB4, CROT, AXL, ATP11B, USO1,
STX7, CPT1B, SLC1A2, RPS20, CACNG6, TGM2, EPS15L1, STOML2, RAB32, DRD2, SLC25A34, GPRASP1, SFXN2, NR1I2, STEAP3, RUBCN, FOLR3, KIF14, ANO1, SLC3A1, RAB42, SLC35D3, ABCC5, CSNK1G1, RAB36,
STRA6, CADPS, HCN4, STX4, SLC12A2, CHMP5, MMP7, MRC1, CLCN1, KCNJ9, SLC9B2, A2M, LIN7A, SNAP23, RPSA, PLLP, LRP6, CPT1A, CTNS, KCNIP4, RSRC1, MAP1B, ZDHHC17, SERINC2, VPS37D,
BEST4, JAK3, SLC25A18, NME7, P2RX4, SYTL2, COPZ2, EHD4, NOL6, GDI2, ZW10, RLBP1, SLC13A5, SLC5A12, AQP12A, CLIP1, SEC22C, LCAT, RP2, SLC22A25, ATP6AP1, FNBP1L, KCNK2, GABRP, KIF5C,
CENPF, CBLB, IRF8, RABEP2, RPS6, PRICKLE1, KIT, STX5, SCRN1, JAKMIP1, FUZ, RXRB, PICK1, EIF5A, COX7A1, RABL3, PPP3CB, SARAF, SYCN, GRPEL1, AHI1, ASIP, CHRNE, SLCO4C1, RAB3IP,
PUM1, TM9SF2, FABP12, RGP1, SLC25A53, CHMP6, SV2C, TNPO3, TRPC3, SLC2A10, GPR119, HSP90AA1, RPL37, PDZK1, GABRB1, EZR, SNX11, ACSL3, SLC26A8, RPL8, DCTN1, KIDINS220, NRXN2, SRP14, RPS4Y1,
ZFAND2B, CASQ1, RAB39A, SLC25A4, AP5B1, CALHM1, EIF5AL1, BNIP3, CITED1, APOE, TMPRSS4, TRAPPC1, MYO7A, RABL2A, CD300LG, ATP1A1, ATG4C, SLC19A3, ITGB1, MFSD12, SLC39A10, NEMF, BTN3A1, NISCH, GJA1,
BBS4, CLEC9A, FOXP1, ATP6V1F, RHOD, CHML, SLC25A40, PCSK6, ADCY4, GET4, TRAPPC12, ITGA2B, ATG16L2, SIX3, ASPSCR1, TRAPPC10, ATP10A, BSND, KCNN2, AQP12B, LTBP2, SIL1, MFN2, ATP4B, F5,
TMED6, DNAJC19, AOC1, KCNH8, OSBP2, RAB12, CD209, TMED8, FTL, PDZD11, CFTR, SLC8B1, COX11, ERP29, NRBP1, PIP5K1C, LOXL2, OAZ3, CNNM1, GJD2, LHFPL5, NUP54, SPNS2, VAMP1, PPFIA4,
CSF2, SLC22A6, TRAPPC6A, RANBP6, MARCO, JHY, SLC22A15, PCSK4, BAG6, KCNK1, SLC9B1, NPY, OSBPL10, MICALL2, SLC35B3, RPS14, DENND4C, SNX2, SLC10A2, PRF1, SLC22A7, RPL27A, TIMM50, MS4A12, NOTCH2,
RBP5, BRPF3, CHMP7, NCKIPSD, STAU2, MEP1B, VPS54, TG, COX18, SLC13A4, ANKRD50, CLIC6, TRPM2, MECP2, KIF13B, SCG5, TPTE, GNAI3, CNGA1, CACNA1F, CD5L, VPS39, XPOT, CHRNB4, UBE2O,
SARNP, OLFM2, SLC5A1, ATP1A2, SRSF6, TMC7, APLP1, JPH4, SLC1A1, RPL28, INS, KIF13A, SLC8A1, BAK1, UCP2, ACR, KCNJ5, UEVLD, S100A13, ATP1B3, HTR1B, APOC4, CREB1, PPAT, NAPB,
CLIC1, DERL1, SRP68, PRLR, HYOU1, ASIC5, SEC24D, ATP6V0C, SLC67A1, SLC28A3, RPLP0, RANGRF, TACR2, SLC13A3, STX11, PKD2L1, TPT1, TAP2, GRIA2, CLDN10, SLC39A9, SERPINE2, RPS3A, KCNN4, DDR1,
RAB38, MT-ATP8, SFXN1, RALA, BRSK1, ARR3, RAB18, MIA3, HNRNPA2B1, GRIN2B, PRKAR2B, MIP, COX7A2, RPL21, TMC2, AP3S1, RANBP2, DMAC2L, SMDT1, AZGP1, BMAL1, FXYD7, TIMM10, WDFY4, VGF,
GOLGA5, RAB6B, DDI2, RTP4, SGSM3, ACTN1, IPO4, CHAT, PDX1, PAM16, ATP6V1G2, KIF4A, SLBP, CASP1, CFD, SCFD2, SLC25A44, SNX21, SLC38A11, LCN9, WASHC1, KCNIP1, AIM2, OGA, ABCG8,
UPK3A, AMPH, HOOK2, SMG5, CCT6B, SLC12A5, CCDC93, PRKCB, RHOBTB3, EXOC3L4, ACACA, SVBP, C9orf72, VPS13A, COX15, SH3KBP1, CDX2, DYNC1LI2, RASA3, CNNM4, COX6B2, MMGT1, PTGER3, RBM8A, CPSF3,
RAB3D, PYCARD, SLC29A2, AQP5, HPX, GJD3, SCN2A, RYR1, ARL6IP5, STAM2, KLHL20, KCNK5, TUBB6, ACKR3, RAB33B, TMC6, RPL27, ATP8B3, CSN1S1, PIK3CG, SYTL4, UCP3, UCP1, ATG10, NGFR,
SCGB3A2, MYRIP, SYNGR1, SLC2A14, SLC39A11, SLC34A2, SFXN4, ENAH, ALYREF, SNX7, ABCG4, RINL, TBC1D14, SLC48A1, KCNIP2, OCA2, PTCH1, CCR1, BBS9, SLC35D1, NXT2, TPD52, TMEM63C, TSPAN1, ADRB3,
EXOC6B, TCF7L2, CHP1, KCNQ1, ABCC1, KCNE1, OLR1, TMPRSS2, CLDN16, TOR1A, FGFR2, TIMM17A, SH3BP4, FLNA, SLC6A15, SFXN5, MYO1G, UNC79, SRC, GDI1, HES1, HBB, SCN2B, MYO1B, BECN1,
GCKR, ORM1, JPH3, PLA2G4F, HTR2C, SLC13A1, SRSF9, ACACB, TLR2, RBPJ, RARB, SERPINA5, SCRN3, APOM, GHRL, CALHM6, GAL, KCNJ10, SYP, ABCB10, ABAT, GRK4, RABEPK, SLC23A2, TBC1D10C,
RAE1, CLCA1, GRIN2D, RIN1, AQP8, RAB3A, RPS11, CYP27B1, TEX261, CTSA, RAB10, SLC12A1, RPS9, GLS, BICDL1, SLC16A14, NEFL, LAX1, DNAJC14, PRELID2, SLC35A2, TIMM21, CPNE7, ICA1, MTM1,
RAB5A, SEC61G, RABIF, AP4B1, RPS19, SLC38A10, KCNK15, UNC13D, CD302, ABCC11, SLC67A2, GRIK4, SLC6A5, HDLBP, SDCBP, GUCA1B, STAT5B, SLC22A23, NUP214, RPGR, UBB, RAB9A, BEST3, PEX10, COG5,
SNF8, THOC1, KCNH5, ITGB3, ENTR1, SSR4, CYSLTR1, AP3M2, AKR1C1, SLC25A15, FYRD1, KCNN1, FCGRT, SH3GL1, CLCN5, BCL6, SFTPD, KHSRP, SLC25A30, FXN, GCK, MCM3AP, SYT2, SLC25A29, SCNN1D,
KIFBP, CSNK1G3, PICALM, PNP, SLC7A2, TOMM20, TRIM27, RPL37A, PIK3C2A, BECN2, CCT8L2, MPC1, FZD4, TMF1, AP1M1, SNX3, TMED9, ATP11A, PHIP, NR1H3, HBE1, PLD4, KCNJ14, ANO8, UNC119,
PAEP, PPFIA3, RAB41, UMPS, TUBA1B, ATXN2, TRAPPC6B, ATG4A, FXYD2, SLC26A3, MKKS, SLC7A3, CRACR2A, NNT, MAGT1, PANX2, ELMO3, CNGA2, TTYH1, RPL9, NMUR1, ADCYAP1, AKAP3, SLC22A20P, AGAP3,
TUBB2B, ATP6V0B, CACNA1I, CHMP1B, VPS37C, AP3M1, CSNK1G2, ATP6V0D1, LRP12, TRIM9, MELTF, SYT3, CNTNAP1, CHGA, COG2, VEGFD, VPS33A, SLC25A52, CASC3, KCNN3, LEFTY2, FABP7, SLC47A1, TYRO3, TMPRSS13,
EXOC4, SCRIB, KCNH7, SLC25A14, ELMOD3, GATA2, SRCIN1, SSR1, SCN4A, SLC43A2, SLC5A7, CCT4, EIF4ENIF1, ZFYVE16, FGF9, THOC3, PLEKHA8, PLCD4, ING1, RPS17, SLC26A4, FLVCR1, NRXN1, GOSR2, SLC35F6,
DNM1L, NXF3, TNPO2, ITPR2, SLC2A3, CA12, ATP1B1, RAB33A, SEC14L2, PIGR, PCYOX1, KIF20A, NCALD, TRPA1, VPS11, TRPC5, KPNA5, DNAJC13, GOLT1B, KPNA7, RABGEF1, SLC22A14, SLC4A11, ESYT2, HNF1B,
BICD1, RTP3, WASHC3, NRXN3, LRRC8B, RRBP1, SLC49A3, HTT, KIF3B, RBP3, KPNA1, RPL3, LYN, SLC22A10, STAB2, CRTC2, MASP1, SYN2, SMURF1, GLS2, ATP2A1, FEZ1, SCN8A, TRDN, PRKACB,
AP1S1, SPG7, TMPRSS3, GH1, HSPA4, SLC16A7, SEC13, KCNT1, SLC60A2, ASIC4, ADCY9, RPL18, ADHFE1, PSEN2, CEP290, EDNRA, HDAC6, GDAP1, SEH1L, HTR3E, JPH2, STXBP1, SLC24A3, PIK3R1, SFT2D1,
CLTCL1, CLU, MTX2, LCN8, MAPK3, AKR1C3, SLC19A1, TGS1, RARA, TRPS1, TTYH2, ARHGAP33, AAAS, TRPC7, GABRA5, HOOK1, F13A1, LAMP2, ARFGAP3, OSBPL3, PEX7, SNX1, SLC40A1, MYH9, CALCR,
TNK2, KCNAB3, TAPBP, SNX24, ABRA, SPAG9, SLC2A9, LOXL3, SLC6A8, KCNA1, TCN1, SNX6, SDAD1, SLC25A28, SLC46A1, SNAP25, TSC22D3, CACNA1S, RPL24, RAB35, MAGOH, TUBB, SLC6A11, SLC25A32, ERC1,
CSN3, SCIN, YWHAG, CNIH4, AVPR2, CA14, SLC25A39, SLC13A2, SLC6A7, SPTBN1, AVP, KCNMB1, DNM1, SHH, SEC11A, RAB11B, G3BP1, SLC22A5, SYT6, SLC9A6, SURF1, CYTH2, SNX9, TULP1, SEC61B,
WRN, CHRM1, NPR3, CHRNA1, AP1M2, OSCP1, LOXL4, ATP2C1, CHCHD4, AP3B1, GSK3B, SPIRE1, ATP13A4, JUN, NECAP1, KIF3A, VTI1A, ANKH, HTR3A, OSBPL7, BEST1, SEC14L5, ABCB7, PLA2G1B, LMBRD1,
APOD, COPZ1, CD74, PLP2, TUSC3, CCT5, SLC12A8, CBLN1, KCNA3, PACSIN2, CCL3, PDLIM7, SLC1A5
